Organism: Homo sapiens
Source: Harmonizome dataset HPO Gene-Disease Associations
Set type: phenotype
Association: gene-phenotype associations by mapping disease genes to disease phenotypes
Measurement: association by data aggregation

Genes (401):
BCAP31, FSCN2, VPS13B, TNFRSF11B, BMP4, TMEM216, NDUFS4, AGXT, ACOX1, PANK2, KIZ, IDS, OFD1, MT-ND6, NLRP3, HARS1, RBP3, PRDM16, NALCN, NDUFS6, MT-TH, B9D2, NDUFA10, IDH3B, NDUFA9,
IL11RA, PAX6, RLBP1, COL4A1, PDE6B, ALG13, DPYD, UBE3B, GLA, TFG, OPA3, CCDC22, SPATA7, ERCC6, SLC19A2, ASPA, PRPF3, RP1, MPLKIP, ANKRD11, NDP, PEX13, MFRP, PIEZO2, SLC52A3,
NDUFA11, POMGNT2, PEX19, TUBGCP6, SIL1, ATRX, TBC1D20, COX7B, TMEM231, PDHX, MT-TW, RDH12, VCAN, AAAS, MFN2, NEK2, ERCC5, GJA1, GRN, COA5, GATA2, NFIX, B3GNT1, FGFR1, COX20,
FOXRED1, TWIST1, LRP4, RECQL4, YAP1, LARGE1, SNAP29, BTD, ERF, DPM2, DHCR7, MEF2C, CNGB1, TMEM126A, PRPF8, KLHL7, SLC29A3, CYP27A1, RPIA, NDUFA12, DPM1, NDUFS1, SETBP1, MBTPS2, BCS1L,
NR2F1, PCARE, MTO1, FGFR3, PDSS1, IQCB1, PDE6A, CRPPA, TWNK, NR4A2, IMPG2, RBM10, RPGRIP1, MT-ND5, TSFM, NBAS, RPE65, NDUFAF6, FKTN, SLC25A19, ARX, PRPF6, MAK, MT-CO1, KCNAB2,
FANCB, ERCC1, BEST1, NR2E3, DHDDS, TBX1, DNM1L, SMOC1, MT-TS1, ERCC3, MCOLN1, MT-ND4, FAM111A, EYS, SAG, EBP, PET100, NDUFS3, KCNJ13, NDUFS2, FAM161A, POMK, TCTN2, MAP2K1, FA2H,
RAB18, ZNF592, TACO1, FASTKD2, MT-TK, SURF1, NAGA, MT-TS2, PRKAR1A, GMPPB, ACO2, HIRA, STAMBP, TIMM8A, OTX2, ERCC2, MTRFR, CYP7B1, ATXN7, IMPDH1, GLB1, NOD2, MERTK, MT-CO3, TPI1,
NDUFB3, RP2, CRB1, TULP1, NDUFB9, SOX2, ATP6V0A2, GABRD, NELFA, USH2A, ARL6, MMUT, PRPF4, PDE6G, B9D1, LAMB1, TUBB4A, DNAJC19, WASHC5, SPG7, NUP62, KIF7, STUB1, NIPBL, ALG3,
ATIC, L2HGDH, NDUFV1, AUH, PRPS1, AMPD2, RPS6KA3, PEX14, MGP, MOGS, CA2, POMT1, KRAS, NDUFA1, WFS1, POLR3A, MTPAP, LRP5, COX10, CLN3, FGFR2, MT-TP, SDHA, RGR, C19orf12,
CHN1, NT5C2, MT-TL1, FH, GUCY2D, EIF2B5, BRAF, PROM1, CLCN7, MFSD8, LCA5, CDHR1, PEX3, ERCC4, RAB3GAP2, CHSY1, TBC1D24, MVK, COX15, TCIRG1, EIF2B3, PORCN, PEX5, ELP1, NDUFS7,
NRL, MT-ND1, PCK1, GMPPA, GNAQ, ROM1, SNRNP200, SLC45A2, RP9, CA4, SALL4, ANTXR1, MTFMT, ABCA4, CNGA1, ADA2, PEX1, PEX26, CISD2, ARSA, UFD1, CERKL, STT3B, TSC1, TGFB1,
GNAS, WDPCP, MT-ND2, MYO5A, PEX10, WNT3, CTC1, PPT1, NDUFAF2, TMEM67, RPGRIP1L, NDUFA2, ABHD12, AP1S2, GNA11, MT-CYB, SUMF1, DOCK6, CLRN1, PSAP, RPGR, MAP2K2, MT-TF, POMGNT1, POMT2,
TOPORS, NDUFAF1, CNNM4, POLG, SOST, GUCA1B, EIF2B1, FLVCR1, LETM1, COX14, PRPH2, PLP1, COMT, WWOX, FXN, OCA2, PEX11B, TSC2, RXYLT1, GP1BB, CEP290, SNX10, ERCC8, DKC1, PTEN,
PTF1A, GJC2, PRCD, RAB3GAP1, MC1R, OPA1, NDUFAF4, GALC, MT-CO2, NDUFV2, LRAT, SEMA3E, PNPLA6, NSD2, RAB23, NDUFS8, PLA2G6, CFAP418, SEMA4A, CC2D2A, RD3, FKRP, SH3BP2, PEX2, PAX2,
KIF11, GDF6, TMEM98, EPG5, RNF216, CRX, TBC1D7, MT-TQ, AIPL1, TYR, SOX3, PTPN22, CBS, ATXN1, NMNAT1, IKBKG, ATP1A3, NDUFAF5, TTC8, CHD7, SIX6, CASK, EIF2B4, FNBP4, PEX12,
ZNF513, SKI, ST3GAL5, RHO, MKS1, CASR, ARVCF, TNFSF11, COX6B1, PEX16, NUBPL, PEX6, ARL2BP, TUB, PROKR2, PRPF31, UCHL1, SLC7A14, B3GLCT, HESX1, B3GALNT2, SLC52A2, EIF2B2, DNMT1, PIK3CA,
NDUFAF3

Gene set: abnormality of the optic disc
A morphological abnormality of the optic disc, i.e., of the portion of the optic nerve clinically visible on fundoscopic examination. (Human Phenotype Ontology, HP_0012795)
Link: http://compbio.charite.de/hpoweb/showterm?id=HP:0012795
